miR-29c
Rattus norvegicus, miRecords validated targets

Validated targets (2):
- Cav2 (caveolin 2): PMID 17652184
- Insig1 (insulin induced gene 1): PMID 17652184
